Organism: Schizosaccharomyces pombe
Source: Gene Ontology annotations
Aspect: biological process
Evidence codes: ISO sequence orthology

Genes annotated directly (1):
- SPOM_SPCC965.14C: involved in, ISO

GO term: cytosine metabolic process
The chemical reactions and pathways involving cytosine, 4-amino-2-hydroxypyrimidine, a pyrimidine derivative that is one of the five main bases found in nucleic acids; it occurs widely in cytidine derivatives.
Identifier: GO:0019858
Synonyms: cytosine metabolism
Parent terms: is a pyrimidine nucleobase metabolic process
